Gene list: STK11
Organism: Homo sapiens
Source: Enrichr library KEA 2015
Set type: substrates of a kinase
Resource: http://amp.pharm.mssm.edu/Enrichr

Genes (24):
BRPS6KA3, BRSK1, BRSK2, MARK1, MARK2, MARK3, MARK4, MELK, NUAK1, NUAK2, PAK1, PRKAA1, PRKAA2, PTEN, RPS6KA1, SIK1, SIK2, SIK3, SMAD4, SNRK, STK10, STK11, STRADA, TP53
